negative regulation of serotonin secretion
Sus scrofa, Gene Ontology annotations

Any process that stops, prevents, or reduces the frequency, rate or extent of the regulated release of serotonin.

Identifier: GO:0014063
Synonyms: down regulation of serotonin secretion; down-regulation of serotonin secretion; downregulation of serotonin secretion
Parent terms: is a regulation of serotonin secretion; is a negative regulation of monoatomic ion transport; is a negative regulation of secretion by cell
Regulates: negatively regulates serotonin secretion
Aspect: biological process
Evidence codes: IEA electronic annotation; ISS sequence or structural similarity

Genes annotated directly (1):
- HTR1B (5-hydroxytryptamine receptor 1B): involved in, IEA; ISS
